negative regulation of cardiac muscle cell proliferation
Canis lupus familiaris, Gene Ontology annotations

Any process that stops, prevents, or reduces the frequency, rate or extent of cardiac muscle cell proliferation.

Identifier: GO:0060044
Synonyms: negative regulation of heart muscle cell proliferation
Parent terms: is a negative regulation of cell population proliferation; is a negative regulation of cardiac muscle tissue growth; is a regulation of cardiac muscle cell proliferation
Regulates: negatively regulates cardiac muscle cell proliferation
Aspect: biological process
Evidence codes: IEA electronic annotation

Genes annotated directly (2):
- NOG (noggin): involved in, IEA
- TBX5 (T-box transcription factor 5): involved in, IEA
